Organism: Homo sapiens
Source: Enrichr library PheWeb 2019
Set type: genes mapped to variants associated with a trait
Resource: http://pheweb.sph.umich.edu/

Genes (21):
SGCG DOP1A SGCZ SLITRK1 CTNNA3 GSG1L AK5 USP6NL TCF4 HAS2 ADGRL2 ECHDC3 SHROOM2 PGM3 PTPRD MAFB NRN1 COL19A1 GUCY1A2 ARHGEF3 IGKV1-39

Set: Cancer of brain
